cyclic nucleotide biosynthetic process (GO:0009190)
Caenorhabditis elegans, WormEnrichr library GO Biological Process AutoRIF Predicted zscore

Set type: genes predicted for the term from their co-expression with genes already linked to it

Genes (200):
slo-2, dgk-3, pll-1, dop-3, gpcp-1, avr-14, nlp-8, lgc-56, jnk-1, nssp-70, slo-1, npr-16, glc-3, amt-3, dmsr-8, tbc-8, kvs-3, unc-13, ser-2, nca-2, qui-1, daf-37, F20D6.8, nep-11, frm-8,
T13H5.1, unc-14, arcp-1, che-12, sue-1, kin-1, cah-6, mgl-3, mec-1, cpna-5, npr-18, nrx-1, mec-18, DH11.5, syd-1, F57C7.4, snt-4, cmk-1, rab-3, rgs-6, lgc-38, prhg-1, dmsr-1, C03H5.6, ubc-17,
sad-1, unc-18, sphr-1, K09E4.4, tmem-132, shl-1, unc-25, unc-7, sbt-1, H01G02.3, cho-1, F19C6.3, npr-29, cal-4, tyra-3, frpr-9, F54G2.1, dop-5, flp-9, plc-1, lron-5, clip-1, aex-3, seb-3, unc-58,
rpy-1, gpa-7, npr-3, R13H7.2, unc-103, H10E21.5, pde-1, Y106G6G.2, gar-2, VM106R.1, twk-17, apt-9, tpa-1, jph-1, nhr-1, unc-43, abts-3, glb-24, clh-2, unc-36, ncx-4, lgc-58, unc-1, Y73F8A.5, pde-4,
rhgf-1, kin-29, ZK265.7, cab-1, gbb-2, C26D10.6, arrd-6, cest-19, nep-21, rga-6, nlp-13, glr-1, ptl-1, pghm-1, unc-41, lge-1, rimb-1, twk-43, bug-1, unc-2, inx-1, ccb-1, tag-180, jip-1, glr-5,
dop-1, ckr-2, cdka-1, kcnl-3, npr-2, kcnl-2, flp-1, rbf-1, glb-25, sto-2, F21D12.3, mfsd-6, ckk-1, pitp-1, ida-1, marc-5, eat-4, tbc-16, unc-9, unc-10, acy-2, pdfr-1, srsy-2, nrsn-1, pdf-1,
dgk-5, lgc-57, frm-3, ilcr-1, gar-1, scd-2, unc-80, F28E10.1, unc-104, W05H12.1, nlp-14, F32B5.7, shk-1, egl-2, lev-10, shw-1, K05F1.6, snn-1, snt-1, trk-1, gpr-158, T28D6.5, K02F2.5, lim-9, dop-2,
arrd-17, acy-1, ZC581.9, egl-21, F10E7.9, T12A7.2, cah-2, nlp-99, lgc-39, C34B4.3, mpz-1, dgk-1, exp-2, kcnl-1, cha-1, madd-4, sol-1, unc-77, gbb-1, unc-79, ssr-2, tmc-1, tom-1, nep-26, sipa-1
